# L4 larva Ce (part 3 of 3)

Organism: Caenorhabditis elegans
Source: WormBase development annotations

The fourth stage larva. At 25 Centigrade, it ranges 40-49.5 hours after fertilization, 26-35.5 hours after hatch.

Genes expressed at this stage, continued:
- unc-37: WBPaper00036225
- unc-39: WBPaper00024327; WBPaper00029055; WBPaper00060123
- unc-4: WBPaper00006176; WBPaper00029055; WBPaper00060123
- unc-44: WBPaper00050654
- unc-5: WBPaper00035457
- unc-51: WBPaper00002050
- unc-53: WBPaper00005353; WBPaper00032514
- unc-54 (Myosin-4): WBPaper00005281; WBPaper00026926
- unc-59: WBPaper00006087; WBPaper00058988
- unc-6: WBPaper00053702
- unc-60: WBPaper00005168; WBPaper00005824
- unc-61: WBPaper00006087
- unc-62: WBPaper00035102; WBPaper00042092; WBPaper00060123
- unc-68: WBPaper00005595
- unc-7: WBPaper00033138
- unc-70: WBPaper00054984
- unc-71 (Disintegrin and metalloproteinase domain-containing protein unc-71): WBPaper00002626
- unc-75: WBPaper00006029
- unc-83: WBPaper00005053
- unc-84: WBPaper00005172
- unc-85 (putative histone chaperone asf-1): WBPaper00031891
- unc-86: WBPaper00001357; WBPaper00053860; WBPaper00060123
- unc-96: WBPaper00027703
- unc-97: WBPaper00003361
- unc-98: WBPaper00005938; WBPaper00029055
- upb-1: WBPaper00037116
- vab-10: WBPaper00060366
- vab-19: WBPaper00006290
- vab-23: WBPaper00040292
- vab-3: WBPaper00029055; WBPaper00031561; WBPaper00060123
- vab-7: WBPaper00002462; WBPaper00005153; WBPaper00029055; 1 more
- vang-1: WBPaper00040178
- vbh-1: WBPaper00041165
- vem-1: WBPaper00024484
- ver-1: WBPaper00005430
- vha-17: WBPaper00026591
- vha-5: WBPaper00028924
- vha-6: WBPaper00004601; WBPaper00004842
- vha-7: WBPaper00004601
- vha-8 (V-type proton ATPase subunit E): WBPaper00006007; WBPaper00027625
- vhp-1: WBPaper00024218
- vig-1: WBPaper00032200
- vit-3: WBPaper00056550
- vms-1: WBPaper00037927
- vps-18: WBPaper00032272
- vps-32.1: WBPaper00033139
- vps-34 (Phosphatidylinositol 3-kinase catalytic subunit type 3): WBPaper00005216
- vps-35: WBPaper00027192
- vrk-1: WBPaper00035100
- wago-10: WBPaper00065028
- wdr-46: WBPaper00040627
- wdr-5.1: WBPaper00032309
- wee-1.3: WBPaper00005504
- wrn-1: WBPaper00024206
- wrt-10: WBPaper00026629; WBPaper00028754
- wts-1: WBPaper00034726
- xbp-1: WBPaper00024285; WBPaper00029055
- xnp-1: WBPaper00024322
- xpf-1 (DNA repair endonuclease XPF): WBPaper00024359
- Y41D4B.25: WBPaper00004927
- zag-1: WBPaper00006104; WBPaper00029055; WBPaper00060123
- ZC204.12: WBPaper00027683
- zip-10: WBPaper00029055; WBPaper00029226
- ZK637.6: WBPaper00042131
- ZK795.3: WBPaper00025169
- zmp-1: WBPaper00004481; WBPaper00013312; WBPaper00035457
- zmp-2: WBPaper00036427
- ztf-1: WBPaper00027683
- ztf-16: WBPaper00035549
- ztf-18: WBPaper00005281; WBPaper00029055
- ztf-2: WBPaper00027683
- zyg-8: WBPaper00041513

Genes expressed at this stage (4):
cpna-2, ggtb-1, igcm-2, mct-4

Genes expressed at this stage: WBPaper00000748 (7):
- col-17 (COLlagen)
- col-15
- col-11
- col-16
- col-2 (Cuticle collagen 2)
- col-3 (Nematode cuticle collagen N-terminal domain-containing protein)
- col-10 (Cuticle collagen 10)

Genes expressed at this stage: WBPaper00000873 (4):
cal-5, gyg-1, pnk-4, spp-14

Genes expressed at this stage: WBPaper00002318 (14):
- arrd-15 (Arrestin C-terminal-like domain-containing protein;Arrestin domain-containing protein 15)
- asna-1 (ATPase asna-1)
- B0303.11 (Solute carrier family 12 protein B0303.11)
- bre-3 (Beta-1,4-mannosyltransferase bre-3)
- cls-3 (Protein CLASP-3)
- dhrr-1 (G_PROTEIN_RECEP_F2_4 domain-containing protein)
- F54C9.9 (Protein KRI1 homolog)
- ikke-1 (Inhibitor of nuclear factor kappa-B kinase epsilon subunit homolog 1)
- magu-4 (PDZ domain-containing protein)
- R08D7.5 (putative calcium-binding protein R08D7.5)
- rpia-1 (Probable-ribose 5-phosphate isomerase)
- tkr-1 (putative G-protein coupled receptor tkr-1)
- ufc-1 (Ubiquitin-fold modifier-conjugating enzyme 1)
- ZK643.5 (uncharacterized protein)

Genes expressed at this stage: WBPaper00002319 (9):
- B0272.4 (enoyl-CoA hydratase/isomerase family protein)
- ZK899.2 (DUF7802 domain-containing protein)
- rab-6.1 (Ras-related protein rab-6.1)
- F59B2.11 (pseudo)
- F59B10.3 (uncharacterized protein)
- F59B2.12 (uncharacterized protein)
- aex-2 (G-protein coupled receptor aex-2)
- B0272.3 (putative 3-hydroxyacyl-CoA dehydrogenase B0272.3)
- F49E2.5 (Nucleolar protein 16;Translation initiation factor IF-2)

Genes expressed at this stage: WBPaper00002373 (4):
cpr-3, cpr-4, cpr-5, cpr-6

Genes expressed at this stage: WBPaper00003717 (5):
- wrt-5 (Warthog protein 5)
- wrt-2 (WaRThog (hedgehog-like family))
- grd-1 (Ground-like domain-containing protein)
- wrt-3 (Warthog protein 3)
- wrt-6 (Warthog protein 6 N-product)

Genes expressed at this stage: WBPaper00004623 (11):
- ins-1 (Insulin-like peptide INSL5)
- ins-11 (B-chain-like peptide)
- ins-21 (putative insulin-like peptide alpha-type 1)
- ins-22 (putative insulin-like peptide alpha-type 2)
- ins-23 (putative insulin-like peptide alpha-type 3)
- ins-3 (putative insulin-like peptide beta-type 3)
- ins-4 (putative insulin-like peptide beta-type 1)
- ins-5 (Putative insulin-like peptide beta-type 6)
- ins-7 (Insulin-like peptide 7;putative insulin-like peptide beta-type 4)
- ins-8 (INSulin related)
- ins-9 (INSulin related)

Genes expressed at this stage: WBPaper00005281 (173):
aars-2, aco-1, acs-11, acs-19, adt-1, ain-1, aldo-2, anmt-2, arrd-6, asp-3, asps-1, attf-5, B0285.6, B0336.7, B0495.7, B0495.9, bath-38, bath-44, bbs-5, btbd-10, C04F5.8, C14A4.12, C17G10.1, C29H12.6, C46F11.5,
casc-3, cdh-10, clec-166, clec-73, clec-78, col-180, cpg-1, dhs-31, dmd-8, dnpp-1, eng-1, esyt-2, F01F1.2, F10E7.9, F13H8.2, F26A3.5, F32A11.5, F38B6.4, F41C3.2, F41C3.8, F44A2.5, F44B9.2, F44B9.5, F45D11.14, F46C5.6,
F47B8.3, F53B3.3, F54C9.7, F57C9.4, fbxa-128, flp-17, gei-18, glb-6, glna-1, glo-4, glt-6, gmeb-2, gpa-14, hcp-3, hgap-2, hid-1, hlb-1, hpo-10, iars-1, idpp-5, ifg-1, igdb-2, ipla-7, K08C7.4, K12B6.4,
kcnl-2, kin-31, lonp-2, lron-5, lys-8, M03C11.3, M70.5, math-42, mcm-2, mdt-28, meg-3, meg-4, memb-1, mmad-1, mrp-5, ndub-5, ngat-1, nhr-1, nhr-131, nhr-168, nhr-66, nhr-79, nhx-2, nsun-1, nud-2,
oga-1, ogdh-1, pac-1, pccb-1, pcyt-2.2, pef-1, pfas-1, pfk-1.1, phlp-2, pinn-4, pir-2, pqn-21, pqn-35, pqn-75, pqn-8, pqn-92, prx-19, ptr-8, pycr-4, R09A8.5, R12C12.6, R12E2.7, R13H4.5, rabi-1, rbc-1,
rga-3, rgs-3, rpl-10L, rpl-5, rplp-2.2, rpn-2, rsef-1, rskd-1, rsks-1, scrm-3, sdpn-1, sel-2, shl-1, slc-9B.1, slcr-46.1, smg-4, snrp-200, spk-1, sre-51, str-112, suco-1, svh-2, T01H3.3, T05C3.2, tag-250,
tmem-184, toca-2, ubc-23, vps-13A, vps-45, W01G7.4, W05B10.4, W05F2.4, wnk-1, Y105C5A.15, Y105C5B.19, Y116A8C.33, Y11D7A.8, Y18D10A.23, Y40B10A.9, Y6B3B.1, Y70G10A.3, Y77E11A.12, ZC123.1, zfp-1, ZK262.2, ZK813.3, ztf-11

Genes expressed at this stage: WBPaper00005754 (6):
far-6, far-4, far-3, far-1, far-5, far-2

Genes expressed at this stage: WBPaper00005825; WBPaper00032329 (5):
mir-46, mir-230, mir-47, mir-231, mir-2

Genes expressed at this stage: WBPaper00005825 (4):
mir-49, mir-65, mir-64, mir-233

Genes expressed at this stage: WBPaper00005825; WBPaper00042278 (14):
- mir-248 (miscRNA)
- mir-86 (ncRNA)
- mir-73 (miscRNA)
- mir-62 (ncRNA)
- mir-87 (ncRNA)
- mir-239.1 (ncRNA)
- mir-239.2 (ncRNA)
- mir-67 (pre-microRNA mir-67)
- mir-74 (miscRNA)
- mir-50 (ncRNA)
- mir-66 (ncRNA)
- mir-70 (ncRNA)
- mir-58.1 (pre-microRNA mir-58.1)
- mir-77 (ncRNA)

Genes expressed at this stage: WBPaper00005825; WBPaper00032329; WBPaper00042278 (23):
- mir-232 (ncRNA)
- mir-234 (ncRNA)
- mir-235 (ncRNA)
- mir-240 (ncRNA)
- mir-242 (ncRNA)
- mir-243 (ncRNA)
- mir-244 (ncRNA)
- mir-245 (ncRNA)
- mir-246 (ncRNA)
- mir-250 (ncRNA)
- mir-251 (ncRNA)
- mir-252 (ncRNA)
- mir-59 (ncRNA)
- mir-63 (ncRNA)
- mir-72 (ncRNA)
- mir-75 (miscRNA)
- mir-76 (ncRNA)
- mir-79 (ncRNA)
- mir-81 (ncRNA)
- mir-82 (miscRNA)
- mir-83 (ncRNA)
- mir-85 (ncRNA)
- mir-90 (ncRNA)

Genes expressed at this stage: WBPaper00024175 (4):
bbs-1, bbs-2, bbs-8, osm-12

Genes expressed at this stage: WBPaper00024590 (5):
- ifb-2 (Intermediate filament protein ifb-2)
- ifc-1 (Intermediate filament protein ifc-1)
- ifd-1 (Intermediate filament protein ifd-1)
- ifd-2 (Intermediate filament protein ifd-2)
- ifp-1 (Intermediate filament protein ifp-1)

Genes expressed at this stage: WBPaper00026629 (4):
- lpr-4 (Lipocalin domain-containing protein)
- lpr-5 (Lipocalin domain-containing protein)
- rips-1 (Methyltransferase domain-containing protein)
- T27A10.6 (uncharacterized protein)

Genes expressed at this stage: WBPaper00026763 (5):
mlt-10, mlt-11, mlt-8, mlt-9, xrn-2

Genes expressed at this stage: WBPaper00027076 (6):
- C35E7.4 (uncharacterized protein)
- ccr-4 (poly(A)-specific ribonuclease)
- dpy-2 (Cuticle collagen dpy-2)
- nhr-17 (Nuclear Hormone Receptor family)
- nhr-4 (Nuclear hormone receptor family member nhr-4)
- unc-129 (BMP-like protein unc-129)

Genes expressed at this stage: WBPaper00027683; WBPaper00029055 (8):
nhr-43, nhr-35, ztf-6, ztf-3, ztf-8, hmg-6, hmg-1.1, sptf-3

Genes expressed at this stage: WBPaper00027758 (10):
- pdi-2 (Protein disulfide-isomerase 2)
- col-178 (Nematode cuticle collagen N-terminal domain-containing protein)
- aco-2 (putative aconitate hydratase, mitochondrial)
- akap-1 (KH domain-containing protein akap-1;Tudor domain-containing protein)
- acer-1 (Acetyl-CoA hydrolase)
- lea-1 (Plant Late Embryo Abundant (LEA) related)
- T12G3.6 (RWD domain-containing protein)
- F31D4.2 (Sugar phosphate phosphatase)
- hsp-3 (Heat shock 70 kDa protein C)
- eef-2 (Elongation factor 2)

Genes expressed at this stage: WBPaper00028754 (18):
- grd-10 (Ground-like domain-containing protein)
- grd-13 (GRounDhog (hedgehog-like family))
- grl-8 (Ground-like domain-containing protein)
- grl-21 (Ground-like domain-containing protein)
- grd-14 (GRounDhog (hedgehog-like family))
- gpn-1 (GlyPicaN)
- grl-4 (Ground-like domain-containing protein)
- grl-17 (Ground-like domain-containing protein)
- grl-7 (Ground-like domain-containing protein)
- grd-7 (Ground-like domain-containing protein)
- grl-10 (Ground-like domain-containing protein)
- grl-9 (Ground-like domain-containing protein)
- wrt-9 (WaRThog (hedgehog-like family))
- grd-12 (Ground-like domain-containing protein)
- grl-15 (Ground-like domain-containing protein)
- grl-29 (Ground-like domain-containing protein)
- grd-5 (Ground-like domain-containing protein)
- hog-1 (HintN domain-containing protein)

Genes expressed at this stage: WBPaper00029055 (197):
aptf-1, aptf-3, aptf-4, atf-2, atf-6, atf-8, atg-4.1, attf-6, B0554.5, bgnt-1.8, blmp-1, blos-1, C08G9.2, C27D8.4, C33A12.3, C33E10.10, C46E10.8, ccch-2, ccch-3, ccm-3, cdkr-3, cebp-1, cebp-2, ceh-33, ceh-49,
ceh-5, ceh-62, ceh-75, ceh-81, ceh-83, ceh-85, ceh-87, ceh-91, cey-2, cey-3, crh-1, dac-1, dct-13, dhhc-10, dhhc-11, dhhc-12, dhhc-14, dmd-10, dmd-4, dmd-5, dmd-7, dnj-11, duxl-1, dxbp-1, dyla-1,
efl-2, ekl-4, endu-1, ess-2, eyg-1, F10C2.7, F13C5.2, F26A3.7, F27D4.4, F27D4.6, F29A7.6, F49C12.6, F54F2.9, F58G1.2, fan-1, fkh-2, flwr-1, gei-3, H16D19.3, hmg-20, hmg-4, hmg-5, jmjd-2, K09H9.7, K12H6.12,
ldb-1, lin-31, lin-48, lpd-2, lsy-27, mab-9, mam-8, math-35, med-1, mex-5, mgl-2, mls-1, mnm-2, moe-3, mrpl-18, mrpl-40, nhr-105, nhr-108, nhr-113, nhr-119, nhr-123, nhr-132, nhr-133, nhr-137, nhr-148,
nhr-15, nhr-150, nhr-152, nhr-165, nhr-166, nhr-176, nhr-178, nhr-179, nhr-18, nhr-180, nhr-181, nhr-183, nhr-187, nhr-196, nhr-213, nhr-214, nhr-226, nhr-228, nhr-237, nhr-258, nhr-260, nhr-271, nhr-28, nhr-3, nhr-37,
nhr-42, nhr-44, nhr-47, nhr-51, nhr-52, nhr-56, nhr-57, nhr-58, nhr-62, nhr-63, nhr-65, nhr-68, nhr-71, nhr-73, nhr-90, npax-1, npax-2, npax-3, npax-4, nurf-1, oma-1, oma-2, phyh-1, pie-1, pole-3,
prx-11, R07G3.8, rbm-26, rcat-1, rnf-113, rop-1, rpa-2, rpn-13, sdz-12, secs-1, sex-1, slc-46A, sma-4, smr-1, snpc-1.3, spe-21, sprp-4, sptf-2, srx-41, svh-5, T07D10.3, T07F8.4, T08B2.11, T27A8.2, T28H11.8,
tbx-37, tbx-39, tbx-8, trap-2, tsct-1, W05H12.1, W08E12.7, xbx-1, xnd-1, xpo-7, Y116A8C.19, Y116A8C.20, Y5F2A.4, zfp-2, zip-5, ZK177.3, ZK512.4, ZK550.6, znf-782, ztf-22, ztf-25, ztf-31

Genes expressed at this stage: WBPaper00029055; WBPaper00060123 (44):
- ceh-1 (Homeobox protein ceh-1)
- ceh-10 (Homeobox protein ceh-10)
- ceh-100 (Homeobox domain-containing protein)
- ceh-12 (Homeobox domain-containing protein;Homeobox protein ceh-12)
- ceh-14 (LIM/homeobox protein ceh-14)
- ceh-17 (Homeobox protein ceh-17)
- ceh-19 (Homeobox protein ceh-19)
- ceh-21 (Homeobox protein ceh-21)
- ceh-23 (Homeobox protein ceh-23)
- ceh-24 (Homeobox protein ceh-24)
- ceh-27 (Homeobox domain-containing protein)
- ceh-31 (Homeobox protein ceh-31)
- ceh-32 (Homeobox protein ceh-32)
- ceh-39 (Homeobox protein ceh-39)
- ceh-41 (Homeobox domain-containing protein)
- ceh-43 (Homeobox domain-containing protein;Homeobox protein ceh-43)
- ceh-44 (Homeobox protein cut-like ceh-44)
- ceh-45 (Homeobox domain-containing protein)
- ceh-48 (One cut domain family member)
- ceh-57 (Homeobox domain-containing protein)
- ceh-58 (Homeobox domain-containing protein)
- ceh-7 (Homeobox protein ceh-7)
- ceh-74 (Homeobox domain-containing protein)
- ceh-79 (Homeobox domain-containing protein)
- ceh-82 (Homeobox domain-containing protein)
- ceh-9 (Homeobox protein ceh-9)
- ceh-90 (Homeobox domain-containing protein)
- ceh-93 (Homeobox domain-containing protein)
- dsc-1 (Homeobox protein dsc-1)
- dve-1 (Homeobox protein dve-1)
- hmbx-1 (Homeobox-containing protein 1)
- irx-1 (Putative iroquois-class homeodomain protein irx-1)
- lim-4 (LIM/homeobox protein lim-4)
- lim-6 (LIM/homeobox protein lim-6)
- lim-7 (LIM/homeobox protein lim-7)
- mab-5 (Homeobox protein mab-5)
- mec-3 (Mechanosensory protein 3)
- mls-2 (Homeobox protein mls-2)
- php-3 (Homeobox protein php-3)
- tab-1 (Homeobox domain-containing protein)
- unc-30 (Homeobox domain-containing protein;Homeobox protein unc-30)
- unc-42 (Homeobox protein unc-42)
- vab-15 (Homeobox protein vab-15)
- zfh-2 (Zinc Finger and Homeobox;Zinc finger homeobox protein 4;Zinc finger protein)

Genes expressed at this stage: WBPaper00029386 (6):
- ubxn-1 (UBX domain-containing protein 1)
- ubxn-2 (SEP domain-containing protein;UBX domain-containing protein;UBX domain-containing protein 2)
- ubxn-3 (UBX domain-containing protein 3)
- ubxn-4 (UBX domain-containing protein 4)
- ubxn-5 (UBX domain-containing protein 5)
- ubxn-6 (UBX domain-containing protein 6)

Genes expressed at this stage: WBPaper00030867 (4):
hex-2 hex-3 hex-1 hex-5

Genes expressed at this stage: WBPaper00031003 (26):
aakg-3 anmt-3 C18B2.3 D2007.1 F09B9.4 F21H7.3 fbxa-64 K09A9.6 madd-3 mig-17 mlc-1 ndx-1 pho-14 pqn-24 R04B5.5 set-18 sgca-1 sgcb-1 sri-19 T04A6.1 T12D8.9 tag-278 tag-348 Y97E10AR.2 zig-7
ZK792.7

Genes expressed at this stage: WBPaper00031066 (12):
- glb-24 (Globin domain-containing protein)
- glb-8 (Globin domain-containing protein)
- glb-12 (GLOBIN domain-containing protein)
- glb-26 (Globin-like protein 26)
- glb-4 (GLOBIN domain-containing protein)
- glb-23 (Globin domain-containing protein)
- glb-27 (Globin domain-containing protein)
- glb-2 (GLOBIN domain-containing protein)
- glb-1 (Globin-like protein)
- glb-20 (GLOBIN domain-containing protein)
- glb-11 (GLoBin related)
- glb-18 (Globin domain-containing protein)

Genes expressed at this stage: WBPaper00032329; WBPaper00042278 (9):
- mir-255 (ncRNA)
- mir-259 (ncRNA)
- mir-265 (ncRNA)
- mir-266 (ncRNA)
- mir-268 (ncRNA)
- mir-269 (ncRNA)
- mir-270 (ncRNA)
- mir-35 (ncRNA)
- mir-41 (ncRNA)

Genes expressed at this stage: WBPaper00032329 (13):
mir-392, mir-788, mir-360, mir-784, mir-785, mir-793, mir-786, mir-359, mir-797, mir-357, mir-358, mir-794, mir-355

Genes expressed at this stage: WBPaper00034649 (5):
- C29F5.1 (START domain-containing protein)
- ctsa-1.2 (Serine carboxypeptidase ctsa-1.2)
- F58H1.2 (uncharacterized protein)
- gnrr-1 (G-protein coupled receptors family 1 profile domain-containing protein)
- K08B12.1 (Fungal lipase-type domain-containing protein)

Genes expressed at this stage: WBPaper00036257 (4):
nhr-136, nhr-153, nhr-154, nhr-209

Genes expressed at this stage: WBPaper00037599 (5):
- cah-1 (Alpha-carbonic anhydrase domain-containing protein;Putative carbonic anhydrase-like protein 1)
- cah-2 (Putative carbonic anhydrase-like protein 2)
- cah-3 (Putative carbonic anhydrase 3)
- cah-5 (Putative carbonic anhydrase 5)
- cah-6 (Carbonic anhydrase)

Genes expressed at this stage: WBPaper00039866 (12):
clip-1 dyf-17 dyf-18 F10E9.1 F55A4.3 F58E6.11 mks-3 nssp-59 oac-59 tmem-17 tmem-231 Y53G8AM.4

Genes expressed at this stage: WBPaper00040962 (6):
clp-4 clp-2 clp-6 clp-1 clp-7 tra-3

Genes expressed at this stage: WBPaper00041208 (6):
mut-15 mut-7 rde-2 mut-14 mut-16 rde-3

Genes expressed at this stage: WBPaper00042278 (16):
mir-256, mir-260, mir-37, mir-267, mir-261, mir-272, mir-253, mir-262, mir-254, mir-264, mir-271, mir-38, mir-39, mir-40, mir-78, mir-257

Genes expressed at this stage: WBPaper00044857 (6):
- Y43C5A.3 (FIP (Fungus-Induced Protein) Related)
- dod-23 (Downstream Of DAF-16 (regulated by DAF-16))
- col-71 (Cuticle collagen 71)
- Y41C4A.11 (LITAF domain-containing protein)
- dao-4 (Protein dao-4)
- T26E4.4 (L-Fucosyltransferase)

Genes expressed at this stage: WBPaper00050037 (8):
- sup-21 (tRNA-Trp)
- sup-24 (tRNA-Trp)
- sup-28 (tRNA-Trp)
- sup-29 (tRNA-Trp)
- sup-33 (tRNA-Trp)
- sup-34
- sup-5 (tRNA-Trp)
- sup-7 (tRNA-Trp)

Genes expressed at this stage: WBPaper00051453 (4):
- avr-15 (Ig-like domain-containing protein;Neurotransmitter-gated ion-channel transmembrane domain-containing protein)
- flp-18 (SVPGVLRF-amide 3)
- itr-1 (Inositol 1,4,5-trisphosphate receptor itr-1)
- sra-36 (G_PROTEIN_RECEP_F1_2 domain-containing protein)

Genes expressed at this stage: WBPaper00060123 (8):
ceh-53 ceh-54 ceh-8 ceh-89 nsy-7 pha-2 ttx-1 ttx-3

Further genes annotated to more specific terms (8):
- best-13 (Bestrophin homolog 13)
- egl-38 (Paired box protein 5 homolog)
- let-4 (Leucine-rich repeat-containing protein let-4)
- lpr-3 (Lipocalin domain-containing protein)
- mup-4 (Transmembrane matrix receptor MUP-4)
- nlp-3 (Neuropeptide-Like Protein)
- ser-4 (G-protein coupled receptors family 1 profile domain-containing protein)
- sym-1 (Leucine-rich repeat-containing protein let-4)

Identifier: WBls:0000038
Parent terms: is a L4; part of larva Ce
Child terms with annotated genes: L4.0 larva Ce (1); L4.1 larva Ce (6); L4.2 larva Ce (9); L4.3 larva Ce (10); L4.4 larva Ce (15); L4.5 larva Ce (13); L4.6 larva Ce (10); L4.7 larva Ce (13); L4.8 larva Ce (11); L4.9 larva Ce (11)
